GWAS Catalog 2025
Organism: Homo sapiens
Source: Enrichr
Each entry lists genes mapped to variants associated with a trait.

NFIC, BACH2, ABCG2, SLC2A9, URI1 (SERUM URATE LEVELS IN CHRONIC KIDNEY DISEASE)
NCOA2, VGLL4, NDUFAF6, RAB10, CCSER1, KIF13B (METABOLITE LEVELS (HVA-5-HIAA FACTOR SCORE))
RNF43, TAF5L, MPO, URB2, PPM1E, SMG8, ABCB10 (CIRCULATING MYELOPEROXIDASE LEVELS (PLASMA))
SPATA31H1, BUD13, APOA5, ZNF512, GCKR, ZPR1, CCDC121 (WAIST CIRCUMFERENCE - TRIGLYCERIDES (WC-TG))
MXD1, LY96, FAM89A, JPH1, SEMA6D, SQOR (CAROTID PLAQUE BURDEN (SMOKING INTERACTION))
EDC3, ARID3B, CYP1A1, AHR, CLK3 (CAFFEINE METABOLISM (PLASMA CAFFEINE LEVEL))
SYN3, PTBP2, OSGIN2, RIN2, SLITRK6, ZBTB46, CDC5L, TMEM44 (TRUNK FAT MASS ADJUSTED FOR TRUNK LEAN MASS)
TRMT44, ACOX3, PPP2R5E, CENPF, DISC1 (RESPONSE TO ANTINEOPLASTIC AGENTS)
ROPN1L, ATP10B, ANKRD33B, GSDMB, PTTG1 (DERMATOMYOSITIS OR JUVENILE DERMATOMYOSITIS)
TGM6, RSPH3, BMPR1B, RAP1GAP2, ZNF281, TRPM6, PHC1, USH2A (PREPULSE INHIBITION OF THE STARTLE RESPONSE)
TCN2, DGKB, CDH13, PES1, ERG (GUT MICROBIOTA RELATIVE ABUNDANCE (BLAUTIA))
ALDH2, CCDC63, BRAP, HECTD4, MYL2 (DRINKING BEHAVIOR)
BPTF, HLA-DPB1, BTNL2, TERT, TP63, FOXP4 (EGFR MUTATION-POSITIVE LUNG ADENOCARCINOMA)
TTC28, CYP2A6, DEFA5, APOC1, APOE, DDX49, TOMM40 (CEREBROSPINAL FLUID P-TAU181P:AB1-42 RATIO)
AGR2, SULT4A1, MUSK, TNRC6A, AGR3, SVEP1 (T2D (DIETARY HEME IRON INTAKE INTERACTION))
DLGAP1, MICB, CYP2B6, TACC1, ADAMTSL1, SH3GL2 (MIDGESTATIONAL CIRCULATING LEVELS OF PBDES)
AS3MT, ATP2B1, ARL3, WBP1L, BORCS7 (MEAN ARTERIAL PRESSURE (LONG-TERM AVERAGE))
CFH, SLC44A4, ARMS2, CETP, HTRA1, FGD6 (EXUDATIVE AGE-RELATED MACULAR DEGENERATION)
CGNL1, FTO, WWC1, PRCD, TTC39C (T2D NEPHROPATHY INCLUDING MICROALBUMINURIA)
PPARGC1B, BNC2, CDKN2B, PTGDR, MC1R, MFSD12 (FACIAL PIGMENTATION MEASUREMENT (UV LIGHT))
BHLHE23, CTDSPL2, EIF3J, CHIA, SPG11, SLC17A9, PATL2 (ANTI-TOXOPLASMA GONDII IGG SEROPOSITIVITY)
RSPH14, MAPT, GNAZ, MAP2, WNT3 (HANDEDNESS (LEFT-HANDED VS. RIGHT-HANDED))
BUD13, APOA5, TRIB1, LPL, ZPR1, CETP (HDL CHOLESTEROL - TRIGLYCERIDES (HDLC-TG))
NSUN3, ARSJ, KCNQ1, ALX4, IRAK1BP1, CSMD1 (BP MEASUREMENT (HIGH SODIUM INTERVENTION))
DLGAP1, THAP2, NETO1, LPAR3, SLC13A5, RPP30 (ECONOMIC AND POLITICAL PREFERENCES (TIME))
COL8A1, NFE2L3, RASGRF2, TGFA, SMARCA2, EIF4G3, SNTG1, STIM2 (SUPERIOR FRONTAL GYRUS GREY MATTER VOLUME)
ANO5, FOXE1, VEGFA, PDE10A, NR3C2, VAV3, PTPN14 (PLASMA THYROID-STIMULATING HORMONE LEVELS)
PRR15, CTNND2, ROBO1, WIPF3, CHN2 (FACIAL EMOTION RECOGNITION)
GRM3, SCUBE2, OCLN, CTSO, DSC3, PAK5 (HAND GRIP STRENGTH (MAHALANOBIS DISTANCE))
TMEM86A, JARID2, GRIN2B, NPR3, ITIH2 (OVARIAN RESERVE)
ARL5B, GPR158, SEPTIN6, IFNL4, RPL39, HLA-DQB1, HLA-DQA2, IFNL3 (HEPATITIS C (SPONTANEOUS VIRAL CLEARANCE))
WDR11, GALNT14, TRABD2B, CAPN14, FGFR2, FOXD2 (VAGINAL MICROBIOME COMPOSITION (L. INERS))
ZNF827, SUGCT, PRKCB, AK7, CSMD1, RNF144B (GUT MICROBIOTA RELATIVE ABUNDANCE (DOREA))
JAKMIP2, RBFOX1, OPCML, VWC2, NUMBL, GABBR2, CHST11, ZCCHC24 (TRICYCLIC PYRONE COMPOUND RESPONSE (IC50))
ADGRB2, PEF1, SMAD6, LCTL, COL16A1 (SEVERE AORTIC FEATURES IN MARFAN SYNDROME)
MAML2, SV2C, MSRA, PFKFB3, PARVB, TGFBR2 (CHEMOTHERAPY RESPONSE IN BREAST CANCER HYPERTENSIVE CASES (CUMULATIVE DOSE) (BEVACIZUMAB))
HS3ST1, SOX13, RTL6, ZP1, NOCT, PCDH7, GCNT4 (RESPONSE TO ZIPRAZIDONE IN SCHIZOPHRENIA)
SNRPB2, NPVF, ZNF665, CNTNAP4, AJAP1 (RESPONSE TO HALOPERIDOL IN SCHIZOPHRENIA)
MAGEC2, ZHX3, NLK, HCN1, ADAMTS6, FYB1, SPANXN4 (NON-RESPONSE TO BUPROPION AND DEPRESSION)
AOAH, GALNS, IGSF21, CNTN4, CACNA1C, IL18R1, PIK3R5, CSMD1 (ATYPICAL FEMORAL FRACTURE IN PHOSPHONATE TREATMENT)
